response to antibiotic
Macaca mulatta, Gene Ontology annotations

Any process that results in a change in state or activity of a cell or an organism (in terms of movement, secretion, enzyme production, gene expression, etc.) as a result of an antibiotic stimulus. An antibiotic is a chemical substance produced by a microorganism which has the capacity to inhibit the growth of or to kill other microorganisms.

Identifier: GO:0046677
Parent terms: is a response to chemical
Child terms with annotated genes: cellular response to antibiotic (2); response to actinomycin D (2)
Aspect: biological process
Evidence codes: IEA electronic annotation; ISS sequence or structural similarity

Genes annotated directly (1):
- HYAL1 (hyaluronidase 1): involved in, IEA; ISS

Genes annotated directly: involved in, IEA (7):
- HYAL3 (hyaluronidase 3)
- MDM2 (MDM2 proto-oncogene)
- TP53 (tumor protein p53)
- VPS54 (VPS54 subunit of GARP complex)
- HYAL2 (hyaluronidase 2)
- HPSE (heparanase)
- ZC3H8 (zinc finger CCCH-type containing 8)

Further genes annotated to more specific terms (2):
CRIP1, KAT7
